clathrin adaptor complex (GO:0030131)
Caenorhabditis elegans, WormEnrichr library GO Cellular Component GeneRIF Predicted zscore

Set type: genes predicted for the term from their co-expression with genes already linked to it

Genes (200):
lam-2, sma-9, hlb-1, dlg-1, tam-1, rbc-1, rbc-2, cbp-1, nsy-1, wdfy-3, dip-2, bet-1, toca-1, apa-2, sax-3, fln-2, F07C6.4, osg-1, Y43F8C.3, spat-3, C06B8.7, F53B3.5, cdh-4, piki-1, bris-1,
grdn-1, nhr-119, scd-1, frm-7, cdh-9, eat-20, jac-1, zoo-1, pqn-20, igcm-1, frm-5.1, hrpr-1, K09F5.6, lrch-1, snrp-200, afd-1, zfh-2, ZK287.1, ptrn-1, cst-2, dpy-27, tbc-13, cdh-3, pkn-1, gogo-1,
hosl-1, bltp-3B, lrk-1, unc-84, cdh-1, mrck-1, cfi-1, unc-34, gap-2, sur-2, csk-1, gck-4, nhr-25, unc-51, etr-1, aat-3, magi-1, igcm-3, zfp-1, cnt-2, rpm-1, let-526, dpy-22, unc-40, pdi-2,
lgl-1, hbl-1, egl-27, tln-1, daf-1, pqn-41, dys-1, coh-1, daf-3, ssl-1, syd-2, tub-2, miz-1, jmjd-3.1, gei-8, alg-1, F39C12.1, mab-20, ten-1, dep-1, egl-46, unc-73, tsct-2, dgn-1, elks-1,
unc-44, wnk-1, ncam-1, K10C3.4, set-26, pis-1, spc-1, fmil-1, ztf-6, sor-1, ama-1, ajm-1, gei-4, sup-26, Y64G10A.7, set-19, ptp-3, clec-78, sup-37, lin-59, let-711, unc-33, ldb-1, lron-11, vab-1,
W03G11.4, klc-2, R09E10.5, plx-1, plx-2, mig-10, sec-16A.2, chd-7, toe-4, pop-1, lin-17, dpy-21, T09B4.5, ddr-2, trpp-9, dhhc-8, cls-3, sam-10, syg-2, syg-1, zag-1, lat-1, src-1, sdn-1, shn-1,
ttyh-1, mel-11, mtm-5, rig-1, daf-19, B0198.3, pqn-65, C52B9.8, B0353.1, tol-1, R04E5.8, F46H5.4, cnk-1, rho-1, Y75B8A.6, efn-4, bed-2, gex-2, din-1, unc-70, cam-1, col-99, F54C8.6, rga-9, vps-50,
sma-1, F47G4.4, Y50D7A.8, Y39G10AR.11, crb-1, set-16, nlr-1, unc-53, ebax-1, pqn-87, pqn-15, madd-2, F31A3.5, dnbp-1, mig-15, gpb-1, F52G3.1, hsp-3, mig-38, myrf-2, ddr-1, vav-1, chd-3, pat-3, R03H10.2
